Relations of Homo sapiens YTHDF1 in curated interaction databases, through Pathway Commons

YTHDF1 interacts with ABHD11 (IntAct/BioGRID) [PMID 32296183]; ABT1 (BioGRID) [PMID 33961781]; ACADSB (BioGRID) [PMID 26186194]; ACE2 (BioGRID) [PMID 34709727]; ACOX3 (IntAct/BioGRID) [PMID 28514442, 33961781]; ACTA1 (BioGRID) [PMID 34133714]; AGO1 (BioGRID) [PMID 29395067]; AGO2 (BioGRID) [PMID 24778252, 29395067]; AGO3 (BioGRID) [PMID 29395067]; AKAP1 (BioGRID) [PMID 34079125]; AKR7L (BioGRID) [PMID 33961781]; ALG13 (BioGRID) [PMID 29395067]; ANKHD1 (BioGRID) [PMID 29395067]; ANKRD17 (BioGRID) [PMID 29395067]; ANKRD29 (BioGRID) [PMID 26186194]; ASPSCR1 (BioGRID) [PMID 26344197]; ATXN2 (BioGRID) [PMID 29395067]; B9D2 (IntAct/BioGRID) [PMID 26638075]; BATF2 (IntAct/BioGRID) [PMID 32296183]; BICD2 (BioGRID) [PMID 34133714]; BLK (BioGRID) [PMID 33961781]; BMI1 (BioGRID) [PMID 24457600]; BTRC (BioGRID) [PMID 36199071]; C12orf57 (BioGRID) [PMID 33961781]; C1orf35 (BioGRID) [PMID 33961781].
YTHDF1 interacts with C6orf15 (IntAct/BioGRID) [PMID 32296183]; CAPRIN1 (BioGRID) [PMID 29395067]; CCL22 (IntAct/BioGRID) [PMID 28514442, 33961781]; CCNF (BioGRID) [PMID 36114006]; CDIPT (IntAct/BioGRID) [PMID 28514442, 33961781]; CDKN1A (BioGRID) [PMID 23443559]; CELF1 (BioGRID) [PMID 29395067]; CEP128 (IntAct/BioGRID) [PMID 26638075]; CEP135 (IntAct/BioGRID) [PMID 26638075]; CEP19 (BioGRID) [PMID 33961781]; CEP85 (BioGRID) [PMID 29395067]; CEP97 (IntAct/BioGRID) [PMID 26638075]; CFTR (IntAct) [PMID 35156780, 36012204]; CIAO2A (BioGRID) [PMID 33961781]; CLEC11A (BioGRID) [PMID 33961781]; CLEC4D (BioGRID) [PMID 34709727]; CLEC4E (BioGRID) [PMID 34709727]; CLK2 (BioGRID) [PMID 34133714]; CMAS (BioGRID) [PMID 33961781]; CNOT1 (BioGRID) [PMID 29395067]; CNOT10 (BioGRID) [PMID 29395067]; CNOT11 (BioGRID) [PMID 29395067]; CNOT2 (BioGRID) [PMID 29395067]; CNOT3 (BioGRID) [PMID 29395067]; CNOT7 (BioGRID) [PMID 29395067].
YTHDF1 interacts with CNOT9 (BioGRID) [PMID 29395067]; COQ3 (BioGRID) [PMID 33961781]; COQ4 (BioGRID) [PMID 33961781]; CPEB1 (IntAct/BioGRID) [PMID 35140242]; CPEB4 (BioGRID) [PMID 29395067]; CPSF7 (BioGRID) [PMID 34133714]; CSDE1 (BioGRID) [PMID 29395067]; CTH (BioGRID) [PMID 35831314]; CTSG (IntAct/BioGRID) [PMID 26186194, 28514442, 33961781]; CTSL (BioGRID) [PMID 34709727]; CTTN (BioGRID) [PMID 34133714]; CUL3 (IntAct/BioGRID) [PMID 21145461]; DAZL (BioGRID) [PMID 29395067]; DCAF4 (BioGRID) [PMID 37689310]; DCTN1 (IntAct/BioGRID) [PMID 26638075]; DDX3X (BioGRID) [PMID 29395067]; DDX6 (BioGRID) [PMID 29395067]; DHX30 (BioGRID) [PMID 34133714]; DMRTB1 (BioGRID) [PMID 34133714]; DNAJC11 (IntAct/BioGRID) [PMID 28514442]; DNAJC8 (BioGRID) [PMID 33961781]; DNASE2B (IntAct/BioGRID) [PMID 26186194, 28514442, 33961781]; DOT1L (BioGRID) [PMID 35850772]; DYNC1I1 (BioGRID) [PMID 34133714]; DZIP3 (BioGRID) [PMID 29395067].
YTHDF1 interacts with EEF1AKMT3 (BioGRID) [PMID 33961781]; EGFR (IntAct/BioGRID) [PMID 24189400]; EHD1 (BioGRID) [PMID 35831314]; EIF4A1 (BioGRID) [PMID 34133714]; EIF4ENIF1 (BioGRID) [PMID 29395067]; ELAVL1 (BioGRID) [PMID 19322201, 35831314]; EMID1 (IntAct/BioGRID) [PMID 26186194, 28514442, 33961781]; EPHA8 (IntAct/BioGRID) [PMID 35384245]; ERI3 (BioGRID) [PMID 34133714]; ESR1 (BioGRID) [PMID 26487511]; ESR2 (BioGRID) [PMID 29509190]; FADS3 (IntAct/BioGRID) [PMID 28514442, 33961781]; FAF1 (IntAct/BioGRID) [PMID 26389662, 28443643, 28514442]; FAM120A (BioGRID) [PMID 29395067]; FAM120C (BioGRID) [PMID 29395067]; FAM136A (IntAct/BioGRID) [PMID 28514442, 33961781]; FAM13C (BioGRID) [PMID 34133714]; FAM168A (IntAct/BioGRID) [PMID 32296183]; FBL (IntAct/BioGRID) [PMID 29568061, 34079125]; FHIT (BioGRID) [PMID 34133714]; FMR1 (BioGRID) [PMID 29395067]; FUBP3 (BioGRID) [PMID 29395067]; FURIN (BioGRID) [PMID 34709727]; FUT7 (BioGRID) [PMID 33961781]; FXR1 (BioGRID) [PMID 29395067].
YTHDF1 interacts with FXR2 (BioGRID) [PMID 29395067]; FZR1 (BioGRID) [PMID 33306668]; G3BP1 (IntAct/BioGRID) [PMID 19615732, 26777405, 29395067]; G3BP2 (BioGRID) [PMID 29395067]; GCM1 (IntAct/BioGRID) [PMID 35140242]; GLI3 (IntAct/BioGRID) [PMID 35140242]; GLUL (BioGRID) [PMID 35271311]; GRSF1 (BioGRID) [PMID 29395067]; GSTK1 (IntAct) [PMID 17353931]; H1-4 (BioGRID) [PMID 33961781]; H2AB2 (BioGRID) [PMID 33961781]; H2AB3 (BioGRID) [PMID 33961781]; HDLBP (BioGRID) [PMID 36244648]; HELZ (BioGRID) [PMID 29395067]; HEY1 (IntAct/BioGRID) [PMID 32296183]; HSD3B7 (BioGRID) [PMID 34079125]; HSF4 (IntAct/BioGRID) [PMID 32296183]; HSPA12B (BioGRID) [PMID 33961781]; HSPA1A (BioGRID) [PMID 33961781]; HSPA1B (BioGRID) [PMID 33961781]; HSPA7 (BioGRID) [PMID 33961781]; IFITM1 (BioGRID) [PMID 34709727]; IFITM3 (BioGRID) [PMID 34709727]; IGF2BP1 (BioGRID) [PMID 29395067]; IGF2BP2 (BioGRID) [PMID 29395067].
YTHDF1 interacts with IQCN (IntAct/BioGRID) [PMID 28514442, 33961781]; IRAK2 (IntAct/BioGRID) [PMID 21903422]; ISX (IntAct/BioGRID) [PMID 35140242]; ITSN2 (IntAct/BioGRID) [PMID 18654987]; JUN (IntAct) [PMID 25609649]; KCNJ10 (IntAct/BioGRID) [PMID 26186194, 28514442]; KCNK3 (IntAct) [PMID 36012204]; KCTD12 (BioGRID) [PMID 33961781]; KIF14 (BioGRID) [PMID 31586073]; KIF1C (IntAct) [PMID 36931259]; KLF16 (IntAct/BioGRID) [PMID 35140242]; KRTAP13-1 (BioGRID) [PMID 32296183]; KRTAP26-1 (IntAct/BioGRID) [PMID 32296183]; KRTAP7-1 (IntAct/BioGRID) [PMID 32296183]; KRTAP8-1 (IntAct/BioGRID) [PMID 32296183]; LARP4 (BioGRID) [PMID 29395067]; LARP4B (BioGRID) [PMID 29395067]; LASP1 (IntAct/BioGRID) [PMID 32296183]; LHFPL4 (BioGRID) [PMID 33961781]; LIN28A (BioGRID) [PMID 33961781]; LRSAM1 (BioGRID) [PMID 22939629]; LSM12 (BioGRID) [PMID 29395067]; LSM14A (BioGRID) [PMID 29395067]; MAGED1 (IntAct/BioGRID) [PMID 32296183]; MAPT (IntAct) [PMID 35063084].
YTHDF1 interacts with MARF1 (BioGRID) [PMID 29395067]; MCM2 (BioGRID) [PMID 25963833]; MCRIP1 (BioGRID) [PMID 29395067]; MCRIP2 (BioGRID) [PMID 29395067]; MEN1 (BioGRID) [PMID 35850772]; MEPCE (IntAct/BioGRID) [PMID 28514442, 29845934]; MERTK (IntAct/BioGRID) [PMID 35384245]; MEX3B (BioGRID) [PMID 29395067]; MFGE8 (IntAct/BioGRID) [PMID 26186194, 28514442, 33961781]; MGARP (BioGRID) [PMID 33961781]; MICU2 (BioGRID) [PMID 33961781]; MKI67 (IntAct/BioGRID) [PMID 26949251]; MKS1 (IntAct/BioGRID) [PMID 26638075]; MLC1 (BioGRID) [PMID 33961781]; MOB1A (BioGRID) [PMID 37536630]; MOV10 (BioGRID) [PMID 34133714]; MSX2 (IntAct/BioGRID) [PMID 32296183]; MYC (BioGRID) [PMID 35013218]; MYCN (BioGRID) [PMID 35013218]; NHERF1 (BioGRID) [PMID 35831314]; NPAS1 (BioGRID) [PMID 33961781]; NPRL2 (BioGRID) [PMID 33961781]; NQO1 (BioGRID) [PMID 22939629]; NUP153 (BioGRID) [PMID 35831314]; NUP35 (BioGRID) [PMID 32344865].
YTHDF1 interacts with NXF1 (BioGRID) [PMID 22658674]; OIP5 (IntAct/BioGRID) [PMID 32296183]; OR10H1 (BioGRID) [PMID 33961781]; OTUD4 (BioGRID) [PMID 29395067]; PABPC1 (BioGRID) [PMID 29395067]; PABPC4 (BioGRID) [PMID 29395067]; PAN2 (BioGRID) [PMID 29395067]; PATL1 (BioGRID) [PMID 29395067]; PIP (BioGRID) [PMID 33961781]; PLEKHA4 (BioGRID) [PMID 31091453]; PLPPR2 (IntAct/BioGRID) [PMID 26186194, 28514442, 33961781]; POT1 (BioGRID) [PMID 20811636]; PPIC (BioGRID) [PMID 33961781]; PPIL3 (BioGRID) [PMID 34133714]; PRELP (BioGRID) [PMID 26186194]; PRKCSH (BioGRID) [PMID 33961781]; PRMT1 (BioGRID) [PMID 29395067]; PRR32 (IntAct/BioGRID) [PMID 32296183]; PRRC2A (BioGRID) [PMID 29395067]; PRRC2B (BioGRID) [PMID 29395067, 34133714]; PRRC2C (BioGRID) [PMID 29395067]; PSG11 (BioGRID) [PMID 33961781]; PSKH2 (BioGRID) [PMID 26186194]; PSPC1 (BioGRID) [PMID 35271311]; PTH2R (BioGRID) [PMID 33961781].
YTHDF1 interacts with PUM1 (BioGRID) [PMID 29395067]; PUM2 (BioGRID) [PMID 29395067]; PURG (BioGRID) [PMID 33961781]; QKI (BioGRID) [PMID 33961781, 34133714]; QRSL1 (BioGRID) [PMID 33961781]; R3HDM1 (BioGRID) [PMID 29395067]; RACK1 (BioGRID) [PMID 34133714]; RAF1 (BioGRID) [PMID 36244648]; RBFOX2 (BioGRID) [PMID 34133714]; RBM22 (BioGRID) [PMID 34133714]; RBM39 (BioGRID) [PMID 28302793]; RBM47 (BioGRID) [PMID 29395067]; RBMS1 (BioGRID) [PMID 29395067]; RBMS3 (BioGRID) [PMID 34133714]; RBPMS (BioGRID) [PMID 34133714]; RBX1 (BioGRID) [PMID 30349055]; RC3H1 (BioGRID) [PMID 29395067]; RC3H2 (BioGRID) [PMID 29395067, 30209976]; RNF2 (BioGRID) [PMID 24457600]; RPA1 (BioGRID) [PMID 24332808]; RPA2 (BioGRID) [PMID 24332808]; RPA3 (BioGRID) [PMID 24332808]; RPL10 (IntAct/BioGRID) [PMID 26496610]; RPL19 (BioGRID) [PMID 33961781]; RPL26L1 (BioGRID) [PMID 33961781].
YTHDF1 interacts with RPL3 (BioGRID) [PMID 33961781]; RPL31 (BioGRID) [PMID 33961781]; RPL5 (BioGRID) [PMID 35271311]; RPS10 (BioGRID) [PMID 33961781]; RPS15 (BioGRID) [PMID 34133714]; RPS16 (BioGRID) [PMID 33961781, 35271311]; RPS19 (BioGRID) [PMID 33961781]; RPS2 (BioGRID) [PMID 33961781]; RPS20 (BioGRID) [PMID 34079125]; RPS3 (BioGRID) [PMID 33961781]; RPS4Y1 (BioGRID) [PMID 33961781]; RPS6KA2 (BioGRID) [PMID 31678930]; RPSA (BioGRID) [PMID 33961781]; RPSA2 (BioGRID) [PMID 33961781]; SAMD4A (IntAct) [PMID 36931259]; SAR1B (BioGRID) [PMID 33961781]; SARNP (BioGRID) [PMID 34133714]; SAV1 (BioGRID) [PMID 26186194]; SBK1 (BioGRID) [PMID 33961781]; SCLT1 (IntAct/BioGRID) [PMID 26638075]; SECISBP2 (BioGRID) [PMID 29395067]; SERBP1 (BioGRID) [PMID 34079125]; SERPINH1 (BioGRID) [PMID 22939629]; SF1 (BioGRID) [PMID 34133714]; SF3B4 (BioGRID) [PMID 22939629].
YTHDF1 interacts with SLC16A11 (IntAct) [PMID 28666119]; SLC25A11 (IntAct/BioGRID) [PMID 26186194, 28514442, 33961781]; SLC25A12 (BioGRID) [PMID 33961781]; SLC25A3 (BioGRID) [PMID 33961781]; SMAP2 (BioGRID) [PMID 29395067]; SMG7 (BioGRID) [PMID 29395067]; SNRNP70 (BioGRID) [PMID 29802200]; SNRPA (BioGRID) [PMID 34133714]; SOHLH1 (BioGRID) [PMID 33961781]; SOX2 (BioGRID) [PMID 34732716]; ST8SIA3 (IntAct/BioGRID) [PMID 28514442, 33961781]; STAU1 (BioGRID) [PMID 36232890]; STIP1 (BioGRID) [PMID 33239621]; SYNCRIP (IntAct/BioGRID) [PMID 28514442, 33961781]; TDRD3 (BioGRID) [PMID 29395067]; TECR (BioGRID) [PMID 33961781]; TLE5 (IntAct/BioGRID) [PMID 32296183]; TMED9 (BioGRID) [PMID 34133714]; TMEM184B (IntAct/BioGRID) [PMID 28514442]; TNFSF14 (BioGRID) [PMID 33961781]; TNIP2 (IntAct/BioGRID) [PMID 27609421, 30561431]; TNRC6A (BioGRID) [PMID 29395067]; TNRC6B (BioGRID) [PMID 29395067]; TOLLIP (BioGRID) [PMID 33961781]; TOP3B (BioGRID) [PMID 29395067, 34709727].
YTHDF1 interacts with TP53 (BioGRID) [PMID 23443559]; TRIM31 (BioGRID) [PMID 34650049]; TRIM67 (BioGRID) [PMID 36215168]; TUT1 (IntAct/BioGRID) [PMID 28514442, 33961781]; UBAP2 (BioGRID) [PMID 29395067]; UBAP2L (BioGRID) [PMID 29395067]; UBE2I (BioGRID) [PMID 34133714]; UBXN6 (BioGRID) [PMID 33961781]; UNK (BioGRID) [PMID 29395067]; UPF1 (BioGRID) [PMID 29395067]; USP10 (BioGRID) [PMID 29395067]; USP5 (BioGRID) [PMID 26344197]; VPS37C (IntAct/BioGRID) [PMID 32296183]; VPS4B (BioGRID) [PMID 35831314]; XPO1 (BioGRID) [PMID 26673895]; XRN2 (BioGRID) [PMID 34133714]; YTHDF2 (BioGRID) [PMID 29395067, 33961781]; YTHDF3 (IntAct/BioGRID) [PMID 28514442, 29395067, 33961781, 35831314]; ZC3H7A (BioGRID) [PMID 29395067, 30995489]; ZC3HAV1 (BioGRID) [PMID 29395067]; ZFP36 (BioGRID) [PMID 29395067]; ZFP36L1 (IntAct) [PMID 36931259]; ZKSCAN8 (BioGRID) [PMID 33961781]; ZMAT5 (BioGRID) [PMID 33961781]; ZNF34 (BioGRID) [PMID 32296183].
YTHDF1 interacts with ZNF653 (BioGRID) [PMID 33961781]; ZNF76 (BioGRID) [PMID 33961781]; ZRANB1 (BioGRID) [PMID 35944360].